# patz1

Organism: Homo sapiens
Source: Harmonizome dataset GeneRIF Biological Term Annotations
Set type: biological term
Association: gene-biological term associations from literature-supported statements describing functions of genes
Measurement: association by literature curation

POZ (BTB) and AT hook containing zinc finger 1. The protein encoded by this gene contains an A-T hook DNA binding motif which usually binds to other DNA binding structures to play an important role in chromatin modeling and transcription regulation. Its Poz domain is thought to function as a site for protein-protein interaction and is required for transcriptional repression, and the zinc-fingers comprise the DNA binding domain. Since the encoded protein has typical features of a transcription factor, it is postulated to be a repressor of gene expression. In small round cell sarcoma, this gene is fused to EWS by a small inversion of 22q, then the hybrid is thought to be translocated (t(1;22)(p36.1;q12). The rearrangement of chromosome 22 involves intron 8 of EWS and exon 1 of this gene creating a chimeric sequence containing the transactivation domain of EWS fused to zinc finger domain of this protein. This is a distinct example of an intra-chromosomal rearrangement of chromosome 22. Four alternatively spliced transcript variants are described for this gene. [provided by RefSeq, Jul 2008] (NCBI Entrez Gene Database, 23598)

Genes (4):
PRKAR1A, BCL6, PATZ1, TP53
